# negative regulation of autophagy (GO:0010507)

Organism: Drosophila melanogaster
Source: FlyEnrichr library GO Biological Process GeneRIF
Set type: genes linked to the term through PubMed papers that mention both

Genes (15):
Atg1, Atg13, Atg9, DCP1, hook, hop, htt, PGRP-LE, Pink1, Rab11, S6k, sesB, Sesn, mTor, Traf6
